Organism: Homo sapiens
Source: miEAA, miRPathDB GO Biological process mature

microRNAs (3):
- hsa-miR-495-3p
- hsa-miR-5688
- hsa-miR-7-1-3p

microRNA set: mesenchyme migration
